Organism: Homo sapiens
Source: MSigDB 2026.2.Hs, GO biological process

Members (9):
LEP SLC1A5 SLC38A1 SLC38A2 SLC38A3 SLC38A5 SLC38A6 SLC38A7 SLC38A9

Gene list: GOBP_L_GLUTAMINE_TRANSPORT
L-glutamine transport
Exact source: GO:0006868
